Organism: Caenorhabditis elegans
Source: WormBase anatomy annotations

Genes expressed here (4):
- egl-18 (Putative transcription factor egl-18): WBPaper00004833
- elt-6 (Transcription factor elt-6): WBPaper00004833
- hcp-3 (Histone H3-like centromeric protein hcp-3): uncertain, WBPaper00005281
- nhr-2 (Nuclear hormone receptor family member nhr-2): uncertain, WBPaper00002779

Genes expressed here: WBPaper00040986 (4):
ceh-32, ceh-41, myrf-2, zip-8

Genes expressed here: enriched, WBPaper00061340 (299):
T26C12.3, T22B7.4, htz-1, rsa-1, Y47D3A.1, T28C6.3, smg-3, T16A1.10, C06B8.7, ttbk-7, C24H12.2, D2096.7, C40A11.6, ztf-11, R04A9.7, atg-16.2, ceh-86, fbxb-19, lem-3, citk-1, M57.2, F48E3.6, C39D10.5, T01B10.5, Y54G2A.44,
bra-1, T25B2.1, dhhc-14, F21D9.11, F40G9.6, arrd-4, fbxb-15, JC8.7, lin-56, C17E4.1, C08F1.10, F15A4.2, Y95D11A.3, hrpa-1, ham-1, egl-46, fbxc-40, lin-28, hlh-4, fbxb-37, T04A6.2, fbxb-65, enee-1, tcl-2, daf-10,
pcmd-1, ZK1248.19, fbxb-18, arp-6, rol-8, fbxb-100, spe-29, daf-19, C40A11.2, fubl-1, T02C1.2, ltd-1, cyb-1, F37B12.3, aipr-1, gtap-1, C41H7.2, mis-12, fbxc-20, R04F11.3, T04D1.2, C34C12.2, C09G4.4, cfz-2, snr-3,
W04A8.3, phf-10, mob-2, homt-1, ral-1, rfc-3, hlh-3, arrd-1, ulp-2, hil-2, smu-2, sap-49, W04A8.1, F34D6.1, Y71F9AL.6, sas-7, fbxa-154, EEED8.15, C17E4.20, bath-38, kbp-2, F26A3.5, Y71F9AL.7, AH9.3, cpsf-3,
tads-1, C17E4.2, pmk-1, C46C11.4, R166.3, Y106G6H.16, pafo-1, gldi-2, Y46G5A.8, F54D5.9, F33E2.5, trpa-1, Y45G5AM.7, mob-3, ctf-18, skr-19, fbxb-10, Y41D4A.3, nphp-4, fbxb-41, fbxc-22, F42G2.5, fbxb-69, tctn-1, T25E12.6,
Y82E9BR.17, cutl-20, cav-1, sto-1, fbxb-26, Y37A1A.4, C41D11.9, skr-21, cnt-2, lin-11, erl-1, hil-3, prcc-1, tag-342, famh-161, knl-2, fbxb-115, F43D2.6, K04F10.3, F54A3.2, T25B9.8, kbp-4, F40G9.15, F07C6.4, dvc-1,
rnr-2, fbxc-39, mom-5, C33C12.4, dpy-26, atg-9, aph-2, W04A8.6, chmp-7, unc-86, T24B8.7, K04F10.2, ceh-90, grd-10, hda-2, Y67D8C.9, ZK1127.3, T22D1.5, hpo-12, flh-3, cey-4, C06E1.1, F53A2.3, adah-1, fbxb-66,
cdk-1, nphp-1, Y27F2A.8, fbxa-103, fbxb-8, ces-1, ccep-135, tass-1, C43D7.8, C03C10.5, pcm-1, Y45G5AM.5, Y51H7C.15, sas-5, zyg-1, spe-44, her-1, M04F3.5, skr-20, str-81, F48E3.9, rsa-2, smu-1, T27F6.1, daf-7,
F54E7.9, sdz-5, ugt-50, fbxb-67, unc-33, hmg-1.2, F08C6.5, atz-1, cdt-1, W10D9.1, T28C6.10, fbxb-45, dao-6, Y69A2AR.28, C01G10.9, hst-3.2, cank-26, sgo-1, T02E9.5, his-24, elof-1, sld-5, C24H12.1, Y47G6A.31, B0285.3,
dmd-5, C06E7.4, gex-2, ify-1, Y75B8A.18, igcm-4, fbxb-70, cpf-1, gpch-1, mog-5, citk-2, Y94H6A.3, C17E4.19, B0228.1, Y57G11C.51, swsn-9, met-1, tmem-231, fbxc-51, ncbp-2, clec-12, gmn-1, hmg-1.1, K02B12.2, mix-1,
bmk-1, Y37E3.30, F14B6.3, gcna-1, C01A2.1, C08F1.6, fubl-3, crb-1, C40A11.4, F56A8.4, ZC204.14, K04B12.2, mdf-2, T22D1.17, fbxb-106, M01D1.12, unc-101, bbs-9, C18H7.6, hpl-2, cyn-13, his-72, nop-1, asp-4, npp-16,
slcr-46.1, R07E5.17, F22E5.20, Y53F4B.20, B0294.1, F10E9.11, ced-11, eak-4, phf-5, fbxc-29, fbxb-107, T27F6.10, pif-1, F42G2.2, ced-8, ceh-37, duxl-1, swsn-2.2, math-34, T01D3.3, M02B7.7, ltah-1.2, snpc-1.1, F26F4.8

Structure: ABalppppaa
embryonic cell
Identifier: WBbt:0006526
Parent terms: is a embryonic cell
